# [3H]4-DAMP

Organism: Homo sapiens
Source: Probes & Drugs

Targets (19):
- MTOR (mechanistic target of rapamycin kinase): cellular pActivity 5.68
- CHRM2 (cholinergic receptor muscarinic 2): antagonist; biochemical pActivity 8.4; cellular pActivity 7.45
- CHRM4 (cholinergic receptor muscarinic 4): antagonist; biochemical pActivity 8.9; cellular pActivity 9.29
- CYP1A2 (cytochrome P450 family 1 subfamily A member 2): biochemical pActivity 5.0
- CYP2D6 (cytochrome P450 family 2 subfamily D member 6 (gene/pseudogene)): biochemical pActivity 4.4
- CYP2C9 (cytochrome P450 family 2 subfamily C member 9): biochemical pActivity 4.4
- KMT2A (lysine methyltransferase 2A): biochemical pActivity 4.4
- MACHR-A: biochemical pActivity 7.78
- CHRM1 (cholinergic receptor muscarinic 1): antagonist; biochemical pActivity 9.3; cellular pActivity 8.66
- BLM (BLM RecQ like helicase): biochemical pActivity 7.6
- HSD17B10 (hydroxysteroid 17-beta dehydrogenase 10): biochemical pActivity 5.1
- LMNA (lamin A/C): biochemical pActivity 4.45
- PMP22 (peripheral myelin protein 22): biochemical pActivity 4.92
- CHRM3 (cholinergic receptor muscarinic 3): antagonist; biochemical pActivity 9.3; cellular pActivity 9.36
- LEF: biochemical pActivity 4.9
- GPM3: biochemical pActivity 8.17
- CHRM5 (cholinergic receptor muscarinic 5): antagonist; biochemical pActivity 9.0; cellular pActivity 9.41
- MEN1 (menin 1): biochemical pActivity 4.4
- PTPN11 (protein tyrosine phosphatase non-receptor type 11): biochemical pActivity 5.15
